Organism: Macaca mulatta
Source: Gene Ontology annotations
Aspect: biological process
Evidence codes: IEA electronic annotation

Genes annotated directly (1):
- PTPRN (protein tyrosine phosphatase receptor type N): involved in, IEA

GO term: positive regulation of type B pancreatic cell proliferation
Any process that activates or increases the frequency, rate or extent of type B pancreatic cell proliferation.
Identifier: GO:1904692
Synonyms: positive regulation of pancreatic B cell proliferation; positive regulation of pancreatic beta cell proliferation; up regulation of pancreatic B cell proliferation; up regulation of pancreatic beta cell proliferation; up regulation of type B pancreatic cell proliferation; up-regulation of pancreatic B cell proliferation
Parent terms: is a positive regulation of epithelial cell proliferation; is a regulation of type B pancreatic cell proliferation
Regulates: positively regulates type B pancreatic cell proliferation
